protein-N-terminal amino-acid acetyltransferase activity
Caenorhabditis elegans, Gene Ontology annotations

Catalysis of the reaction: acetyl-CoA + an N-terminal L-alpha-aminoacyl-[protein] = CoA + H+ + N-terminal Nalpha-acetyl-L-alpha-aminoacyl-[protein].

Identifier: GO:0004596
Synonyms: acetyl-CoA:peptide alpha-N-acetyltransferase activity; acetyl-CoA:peptide nalpha-acetyltransferase activity; nalpha-acetyltransferase activity; peptide alpha-N-acetyltransferase activity; protein N-terminal acetyltransferase activity
Parent terms: is a protein N-acetyltransferase activity
Child terms with annotated genes: protein-N-terminal-alanine acetyltransferase activity (1); protein N-terminal-methionine acetyltransferase activity (5); tubulin N-terminal-methionine acetyltransferase activity (1); protein N-terminal-serine acetyltransferase activity (2)
Aspect: molecular function
Evidence codes: IBA biological aspect of ancestor; IEA electronic annotation; ISS sequence or structural similarity

Genes annotated directly (4):
- daf-31 (N-alpha-acetyltransferase daf-31): enables, IEA; ISS; IBA
- F30F8.10 (N-alpha-acetyltransferase 60;histone acetyltransferase): enables, IEA; IBA
- natc-1 (Protein MAK10 homolog): contributes to, ISS PMID:25330323
- natc-2 (N-terminal methionine N(alpha)-acetyltransferase NatC): enables, IEA; IBA; ISS PMID:25330323

Genes annotated directly: enables, IBA (4):
F40F4.7, natb-1, C56G2.15, F54E7.9

Further genes annotated to more specific terms (2):
- Y67D2.5 (N-acetyltransferase 9-like protein)
- Y38A10A.7 (N-alpha-acetyltransferase 40)
